GO term: antigen receptor-mediated signaling pathway
Species: Canis lupus familiaris
Database: Gene Ontology annotations
Description: The series of molecular signals initiated by the cross-linking of an antigen receptor on a B or T cell.
Identifier: GO:0050851
Synonyms: antigen receptor-mediated signalling pathway
Parent terms: is a immune response-activating cell surface receptor signaling pathway
Child terms with annotated genes: T cell receptor signaling pathway (58); B cell receptor signaling pathway (22)
Aspect: biological process
Evidence codes: IBA biological aspect of ancestor; IEA electronic annotation

Genes annotated directly (3):
- CD19 (CD19 molecule): involved in, IEA
- LAX1 (lymphocyte transmembrane adaptor 1): involved in, IBA; IEA
- SH2B2 (SH2B adaptor protein 2): involved in, IEA

Further genes annotated to more specific terms (70):
- BCL10 (BCL10 immune signaling adaptor)
- LCP2 (lymphocyte cytosolic protein 2)
- NFATC2 (nuclear factor of activated T cells 2)
- LAT (linker for activation of T cells)
- CLEC2B (C-type lectin domain family 2 member B)
- NFKBIA (NFKB inhibitor alpha)
- BTNL9 (butyrophilin like 9)
- THEMIS (thymocyte selection associated)
- EIF2B2 (eukaryotic translation initiation factor 2B subunit beta)
- SLC39A6 (solute carrier family 39 member 6)
- ERMAP (erythroblast membrane associated protein)
- SPPL3 (signal peptide peptidase like 3)
- ZAP70 (zeta chain of T cell receptor associated protein kinase 70)
- SYK (spleen associated tyrosine kinase)
- ICOSLG (inducible T cell costimulator ligand)
- GATA3 (GATA binding protein 3)
- RNF31 (ring finger protein 31)
- A0A8I3P5W8
- KHDRBS1 (KH RNA binding domain containing, signal transduction associated 1)
- BTN1A1 (butyrophilin subfamily 1 member A1)
- PTPRC (protein tyrosine phosphatase receptor type C)
- LOC100856021 (butyrophilin subfamily 1 member A1)
- MALT1 (MALT1 paracaspase)
- CD3G (CD3 gamma subunit of T-cell receptor complex)
- CD28 (CD28 molecule)
- PRKD2 (protein kinase D2)
- WNK1 (WNK lysine deficient protein kinase 1)
- BTK (Bruton tyrosine kinase)
- MOG (myelin oligodendrocyte glycoprotein)
- LOC482199 (butyrophilin-like protein 10)
- A0A8I3RZG6
- SOS1 (SOS Ras/Rac guanine nucleotide exchange factor 1)
- TXK (TXK tyrosine kinase)
- LIME1 (Lck interacting transmembrane adaptor 1)
- LOC119877539 (ubiquitin-conjugating enzyme E2 N)
- ITK (IL2 inducible T cell kinase)
- BCL2 (BCL2 apoptosis regulator)
- PRKCB (protein kinase C beta)
- RC3H1 (ring finger and CCCH-type domains 1)
- NFKBIZ (NFKB inhibitor zeta)
- CD3D (CD3 delta subunit of T-cell receptor complex)
- DENND1B (DENN domain containing 1B)
- SKAP1 (src kinase associated phosphoprotein 1)
- EIF2B5 (eukaryotic translation initiation factor 2B subunit epsilon)
- CD276 (CD276 molecule)
- A0A8I3NH79
- FYB1 (FYN binding protein 1)
- LOC482200 (butyrophilin-like protein 10)
- PLCG2 (phospholipase C gamma 2)
- CD3E (CD3 epsilon subunit of T-cell receptor complex)
- CD79A (CD79a molecule)
- BTN2A2
- BLK (BLK proto-oncogene, Src family tyrosine kinase)
- NFAM1 (NFAT activating protein with ITAM motif 1)
- PTPN22 (protein tyrosine phosphatase non-receptor type 22)
- BTNL2 (butyrophilin like 2)
- PRAM1 (PML-RARA regulated adaptor molecule 1)
- CD247 (CD247 molecule)
- TEC (tec protein tyrosine kinase)
- CTLA4 (cytotoxic T-lymphocyte associated protein 4)
- LCK (LCK proto-oncogene, Src family tyrosine kinase)
- LAT2 (linker for activation of T cells family member 2)
- EIF2B1 (eukaryotic translation initiation factor 2B subunit alpha)
- VTCN1 (V-set domain containing T cell activation inhibitor 1)
- A0A8I3P6P0
- SIVA1 (SIVA1 apoptosis inducing factor)
- CD4 (CD4 molecule)
- CD79B (CD79b molecule)
- THEMIS2 (thymocyte selection associated family member 2)
- RC3H2 (ring finger and CCCH-type domains 2)
